Organism: Caenorhabditis elegans
Source: Alliance of Genome Resources disease annotations
Evidence codes: IEA electronic annotation

Associated genes (43):
- cyp-33C12 (CYtochrome P450 family): marker via orthology, IEA based on Cyp2e1 (Rno)
- cyp-33C4 (CYtochrome P450 family): marker via orthology, IEA based on Cyp2e1 (Rno)
- cyp-35B2 (CYtochrome P450 family): marker via orthology, IEA based on Cyp2e1 (Rno)
- cyp-34A9 (CYtochrome P450 family): marker via orthology, IEA based on Cyp2e1 (Rno)
- cyp-14A5 (CYtochrome P450 family): marker via orthology, IEA based on Cyp2e1 (Rno)
- cyp-35A2 (CYtochrome P450 family): marker via orthology, IEA based on Cyp2e1 (Rno)
- cyp-35C1 (CYtochrome P450 family): marker via orthology, IEA based on Cyp2e1 (Rno)
- cyp-33C6 (CYtochrome P450 family): marker via orthology, IEA based on Cyp2e1 (Rno)
- cyp-34A10 (CYtochrome P450 family): marker via orthology, IEA based on Cyp2e1 (Rno)
- cyp-34A7 (CYtochrome P450 family): marker via orthology, IEA based on Cyp2e1 (Rno)
- cyp-14A2 (CYtochrome P450 family): marker via orthology, IEA based on Cyp2e1 (Rno)
- dach-1 (CYtochrome P450 family): marker via orthology, IEA based on Cyp2e1 (Rno)
- cyp-35A3 (CYtochrome P450 family): marker via orthology, IEA based on Cyp2e1 (Rno)
- cyp-33C8 (CYtochrome P450 family): marker via orthology, IEA based on Cyp2e1 (Rno)
- cyp-35D1 (putative cytochrome P450 cyp-35D1): marker via orthology, IEA based on Cyp2e1 (Rno)
- cyp-14A4 (CYtochrome P450 family): marker via orthology, IEA based on Cyp2e1 (Rno)
- cyp-33E2 (CYtochrome P450 family): marker via orthology, IEA based on Cyp2e1 (Rno)
- cyp-33E1 (CYtochrome P450 family): marker via orthology, IEA based on Cyp2e1 (Rno)
- cyp-35A5 (CYtochrome P450 family): marker via orthology, IEA based on Cyp2e1 (Rno)
- cyp-33B1 (CYtochrome P450 family): marker via orthology, IEA based on Cyp2e1 (Rno)
- cyp-34A1 (CYtochrome P450 family): marker via orthology, IEA based on Cyp2e1 (Rno)
- cyp-34A8 (CYtochrome P450 family): marker via orthology, IEA based on Cyp2e1 (Rno)
- cyp-14A1 (CYtochrome P450 family): marker via orthology, IEA based on Cyp2e1 (Rno)
- cyp-33C2 (CYtochrome P450 family): marker via orthology, IEA based on Cyp2e1 (Rno)
- cyp-33C11 (CYtochrome P450 family): marker via orthology, IEA based on Cyp2e1 (Rno)
- cyp-33A1 (CYtochrome P450 family): marker via orthology, IEA based on Cyp2e1 (Rno)
- cyp-33C3 (CYtochrome P450 family): marker via orthology, IEA based on Cyp2e1 (Rno)
- cyp-35A1 (CYtochrome P450 family): marker via orthology, IEA based on Cyp2e1 (Rno)
- cyp-33C1 (CYtochrome P450 family): marker via orthology, IEA based on Cyp2e1 (Rno)
- cyp-35B1 (CYtochrome P450 family): marker via orthology, IEA based on Cyp2e1 (Rno)
- cyp-34A5 (CYtochrome P450 family): marker via orthology, IEA based on Cyp2e1 (Rno)
- cyp-33C9 (CYtochrome P450 family): marker via orthology, IEA based on Cyp2e1 (Rno)
- cyp-23A1 (CYtochrome P450 family): marker via orthology, IEA based on Cyp2e1 (Rno)
- cyp-33C7 (CYtochrome P450 family): marker via orthology, IEA based on Cyp2e1 (Rno)
- cyp-35A4 (CYtochrome P450 family): marker via orthology, IEA based on Cyp2e1 (Rno)
- cyp-35B3 (CYtochrome P450 family): marker via orthology, IEA based on Cyp2e1 (Rno)
- cyp-33C5 (CYtochrome P450 family): marker via orthology, IEA based on Cyp2e1 (Rno)
- daf-9 (3-ketosteroid oxygenase;Cytochrome P450): marker via orthology, IEA based on Cyp2e1 (Rno)
- cyp-34A6 (CYtochrome P450 family): marker via orthology, IEA based on Cyp2e1 (Rno)
- cyp-36A1 (putative cytochrome P450 CYP36A1): marker via orthology, IEA based on Cyp2e1 (Rno)
- let-60 (Ras protein let-60): implicated via orthology, IEA based on Kras (Rno)
- cyp-34A2 (CYtochrome P450 family): marker via orthology, IEA based on Cyp2e1 (Rno)
- ptp-2 (Tyrosine-protein phosphatase non-receptor type ptp-2): implicated via orthology, IEA based on Ptpn11 (Mmu)

Disease: hepatocellular adenoma
A liver benign neoplasm that is located in liver cells and that is composed_of epithelial tissue in which tumor cells form glands or glandlike structures.
Identifier: DOID:0050868
Synonyms: Benign Hepatoma; benign hepatomas; hepatocellular adenomas; liver cell adenoma; liver cell adenomas
Parent terms: is a adenoma; is a liver benign neoplasm
